Organism: Homo sapiens
Source: Harmonizome dataset CTD Gene-Disease Associations
Set type: disease
Association: gene-disease associations by manual literature curation
Measurement: association by literature curation

Genes (18):
HLA-DQB1, SOCS2, TRA, TRH, NRCLP4, NRCLP2, CPT1B, HCRTR2, HLA-DRB1, NRCLP3, TAC1, P2RY11, CHKB, PENK, NRCLP5, SLC6A3, FOS, TH

Set: Narcolepsy
A sleep disorder that involves an excessive urge to sleep at inappropriate times, such as while at work. (Human Disease Ontology, DOID_8986)
Link: http://ctdbase.org/detail.go?type=disease&acc=MESH:D009290
